GO term: P450-containing electron transport chain
Species: Danio rerio
Database: Gene Ontology annotations
Description: A electron transport chain in which one or more electron carriers operate to transfer electrons from donors to a cytochrome P450 protein or domain. Electron carriers operating in this chain include FAD-containing flavoproteins or domains, FMN domains, ferredoxins and cytochrome b5. The reduced cytochrome P450 functions as the terminal oxidase and participates in a wide range of biochemical pathways.
Identifier: GO:0140647
Parent terms: is a electron transport chain
Aspect: biological process
Evidence codes: IEA electronic annotation

Genes annotated directly (3):
- fdx1 (ferredoxin 1): involved in, IEA
- fdx1b (ferredoxin 1b): involved in, IEA
- fdx2 (ferredoxin 2): involved in, IEA
